PRCP
Homo sapiens, miEAA, NPInter precursor

microRNAs (3):
- hsa-mir-216b
- hsa-mir-30c-1
- hsa-mir-32
